microRNA: mmu-miR-146a-5p
Species: Mus musculus
Database: DIANA-TarBase v9

Targets supported by HITS-CLIP (1686):
0610030E20Rik, 1700025G04Rik, 2900026A02Rik, 4833420G17Rik, Aadat, Aak1, Abca1, Abcb11, Abcb4, Abcc2, Abcc3, Abcd2, Abcf2, Abhd16a, Abhd17c, Abhd2, Abl1, Abl2, Ablim1, Abraxas2, Acaa2, Acacb, Acadl, Acat1, Acbd3,
Acly, Aco1, Acox1, Acox2, Acox3, Acsf2, Acsl1, Acsl3, Acsl4, Acss2, Actr6, Adam10, Adam23, Adam8, Adamts6, Adarb1, Adgrf5, Adgrl1, Adh1, Adk, Adrb2, Adss2, Aebp2, Aff4, Afg3l2,
Ago1, Ago3, Agps, Agtpbp1, Agxt, Ahctf1, Ahcyl1, Ahnak, Ahr, Akap11, Akap13, Akirin2, Alcam, Aldh16a1, Aldh1a1, Aldh6a1, Aldoc, Alkbh1, Amfr, Anapc1, Ankfy1, Ankhd1, Ankrd12, Ankrd13c, Ankrd17,
Ankrd28, Ankrd52, Anln, Ap1g1, Ap2a2, Ap2b1, Ap3b1, Ap3d1, Apc, Apex2, Api5, Apob, Apoh, Apool, Appl1, Appl2, Arcn1, Arel1, Arf1, Arf6, Arfgef2, Arglu1, Arhgap11a, Arhgap42, Arhgap5,
Arhgdia, Arhgdib, Arhgef6, Arhgef7, Arid1b, Arid2, Arid4a, Arid4b, Arid5b, Arih1, Arl6, Arl8b, Armc8, Armcx4, Arnt, Arpc1b, Arpc4, Asap1, Ascc3, Ash1l, Ass1, Asxl2, Atad2b, Atad5, Atf2,
Atg16l2, Atl2, Atl3, Atm, Atosa, Atp11b, Atp11c, Atp13a2, Atp13a3, Atp2a2, Atp5mc3, Atp6ap2, Atp6v0d1, Atp6v1a, Atp6v1h, Atp7a, Atp9b, Atrn, Atxn7l1, Atxn7l2, AU040320, Auh, Azin1, B3gnt2, B4galnt1,
B4galt5, Baat, Bach1, Bach2, Bag6, Baiap2, Bard1, Baz1a, Baz1b, Baz2a, Bbx, Bcap31, Bche, Bcl2l11, Bcl6, Bcl9, Bcor, Bdp1, Bhlhe41, Birc6, Blm, Blmh, Blnk, Bltp1, Bod1,
Brca2, Brd10, Brd7, Bri3bp, Brwd1, Btaf1, Btbd7, Btg1, Btla, Bub1b, Bzw1, C330018D20Rik, C6, Cad, Calcrl, Calhm2, Calhm6, Calm1, Camk1d, Camk2d, Camsap2, Camta1, Cand1, Cap1, Capza1,
Carmil1, Cat, Cblb, Cbx2, Cbx5, Cc2d1b, Ccdc43, Ccdc71l, Ccl3, Ccl4, Ccna2, Ccnb2, Ccnd2, Ccng1, Ccnj, Ccnt2, Ccp110, Cct5, Cct8, Cd200, Cd28, Cd36, Cd47, Cd81, Cdc123,
Cdc27, Cdc37l1, Cdc40, Cdc42, Cdip1, Cdk12, Cdk17, Cdk18, Cdk19, Cdk4, Cdkl5, Cdkn1a, Cdkn3, Celf1, Celf2, Cemip2, Cenpx, Cep120, Cep192, Cep85l, Cep97, Ces1b, Ces3a, Ces3b, Cggbp1,
Cgnl1, Chd1l, Chd4, Chd8, Chm, Chmp2b, Chmp4b, Chst2, Ciao2a, Cip2a, Cited2, Ckap5, Ckb, Clasp1, Clcn3, Clcn5, Clec4f, Clic4, Clint1, Clk1, Cln5, Clta, Cmtr2, Cndp2, Cnksr3,
Cnot1, Cnot6, Cnot6l, Cnot8, Cntrl, Cobll1, Cog7, Colgalt1, Copa, Copb1, Cops3, Cops6, Coq8a, Cox7a2l, Cpap, Cpeb2, Cpeb4, Cps1, Cpsf4l, Cpsf6, Creb1, Creb3l2, Crebbp, Crebrf, Crem,
Cript, Crk, Crls1, Cryl1, Cs, Csad, Csde1, Csnk1d, Csnk1g1, Csnk2a1, Ctbp1, Ctdspl2, Ctnnb1, Ctsb, Ctsl, Ctss, Cttnbp2nl, Cul2, Cul3, Cux1, Cxcl12, Cxcr4, Cyb5b, Cyba, Cyfip2,
Cyld, Cyp2c29, Cyp2c67, Cyp2e1, Cyp2j5, Cyp4a14, Cyp8b1, Cyrib, Cyth1, Cyth4, D030056L22Rik, D5Ertd579e, Dab2, Dars1, Daxx, Dbf4, Dbr1, Dcaf1, Dcaf10, Dcaf11, Dcn, Dctn5, Dcun1d4, Ddb1, Ddhd1,
Ddi2, Ddx1, Ddx18, Ddx21, Ddx24, Ddx27, Ddx3y, Ddx6, Decr1, Dedd, Degs1, Dek, Dele1, Dennd10, Dennd1c, Dennd4a, Dera, Dgka, Dhfr, Dhx15, Dhx32, Dhx36, Dhx40, Dhx9, Dis3l,
Dld, Dlgap4, Dmxl2, Dnaaf2, Dnaaf9, Dnaja3, Dnajb2, Dnajc13, Dnajc16, Dnajc5, Dnase1l3, Dock11, Dock8, Dop1a, Dop1b, Dot1l, Dpm1, Dpy19l1, Dpy19l3, Dr1, Dsn1, Dtl, Dusp19, Dusp5, Dync1h1,
Dync2h1, Dyrk1a, E2f4, Ece1, Ech1, Ecpas, Edem1, Edem3, Eea1, Eef1a1, Efhd2, Egfr, Egr1, Egr3, Ehd3, Ehd4, Ehmt2, Eif4a3, Eif4ebp2, Eif4enif1, Eif4g3, Eif5, Eif5a, Eif5b, Elavl1,
Elf1, Elf2, Elmo1, Eloa, Elp1, Eno1, Enpp4, Enpp5, Ep400, Epc2, Ephx2, Epn1, Eral1, Erbin, Erc1, Erg28, Ergic2, Ern1, Erp29, Errfi1, Esd, Etf1, Ets1, Evi5, Ewsr1,
Exoc4, Ext1, F2, Faah, Fam107b, Fam114a2, Fam13b, Fam149b, Fam168b, Fam76b, Fam8a1, Fancc, Fancm, Farsb, Fasn, Fastkd5, Fbh1, Fbp1, Fbrs, Fbrsl1, Fbxl14, Fbxl17, Fbxl5, Fbxo7, Fbxo8,
Fem1b, Fetub, Fga, Fgfr1op2, Fgg, Fkbp5, Fmo2, Fnbp4, Fnta, Focad, Fosl2, Foxj3, Foxn2, Foxo1, Foxp1, Fpgt, Frmd4b, Fryl, Fth1, Fubp1, Fxn, Fyb1, Fyttd1, Fzd6, G3bp2,
Gadd45a, Gak, Galc, Galk2, Galm, Galnt1, Garre1, Gart, Gatad2b, Gbe1, Gbf1, Gbp7, Gck, Gclc, Gcnt1, Get3, Ggnbp2, Ggps1, Gla, Glcci1, Glg1, Glmn, Glo1, Gls, Gm20441,
Gm20547, Gm49322, Gm49339, Gne, Gnl2, Gnpat, Gns, Golga4, Golgb1, Golph3, Golt1b, Gosr1, Gpam, Gpat3, Gpatch2l, Gpbp1, Gpcpd1, Gpi1, Gpr137b, Gpr146, Gprin3, Gpt2, Gramd1a, Gramd1b, Gramd2b,
Grb2, Grk2, Grk6, Gse1, Gspt1, Gss, Gstm4, Gstt2, Gstz1, Gtf2a1, Gtf2h1, Gtf2h4, Gtf2h5, Gtf2i, Gtf3c4, Guf1, Gys2, Gzf1, H2ac7, H3f3b, H4c1, H4c4, Hacd3, Hacl1, Hadha,
Hadhb, Hagh, Hao1, Hapstr1, Haus3, Hc, Hcfc2, Hdac4, Hdac7, Hdlbp, Heatr1, Heatr5b, Heatr6, Heca, Hectd1, Hectd2, Herc1, Herc2, Herc4, Hexim1, Hibch, Hif1a, Hipk1, Hipk2, Hipk3,
Hivep3, Hk1, Hk2, Hlf, Hmbox1, Hmga2, Hmgcl, Hmgcr, Hmgcs1, Hmgcs2, Hmgxb4, Hnf4a, Hnrnpa2b1, Hnrnpc, Hnrnph1, Hnrnpl, Hnrnpu, Hnrnpul2, Hoxb2, Hp1bp3, Hpdl, Hps4, Hrg, Hsd17b4, Hsd17b8,
Hsp90b1, Htt, Huwe1, Hyou1, Iars1, Icos, Id2, Ide, Ifit2, Ifrd1, Ift57, Igf1, Igf2bp3, Igfbp4, Ikzf4, Il18, Il2ra, Il2rb, Il2rg, Il4ra, Il6st, Ilf3, Ing5, Inhca, Ino80d,
Inpp1, Insig1, Insr, Ints2, Ints4, Ints6, Ints7, Ipo7, Iqgap1, Iqgap2, Iqsec1, Iqsec2, Irak1, Ireb2, Irf4, Irf5, Ist1, Itga5, Itga6, Itga7, Itgav, Itgb1, Itgb7, Itih2, Itpk1,
Itpr3, Itsn1, Itsn2, Ivns1abp, Jade2, Jag1, Jak1, Jarid2, Jmjd1c, Junb, Jund, Jup, Kansl1, Kantr, Kars1, Kat6a, Kat6b, Katna1, Kbtbd2, Kbtbd8, Kctd9, Kdm1a, Kdm2a, Kdm2b, Kdm3b,
Kdm5a, Kdm5b, Kdm7a, Keap1, Kidins220, Kif11, Kif13b, Kif20b, Kif21b, Kif24, Kif2a, Kif3b, Klf13, Klf6, Klf7, Klf9, Klhl15, Klhl24, Klhl42, Klhl6, Klhl9, Kmt2a, Kmt2c, Kmt2d, Kmt2e,
Kmt5b, Knop1, Kpna1, Kpnb1, Kras, Krtcap2, Kyat1, Lamp2, Lancl3, Larp1, Larp4, Lats1, Lats2, Lclat1, Lcor, Ldah, Ldb1, Ldha, Lin54, Lin7c, Lman1, Lmnb1, Lpar6, Lpin2, Lpp,
Lpxn, Lrba, Lrig1, Lrp1, Lrp10, Lrp12, Lrrc40, Lrrc58, Ltbp4, Luc7l3, Ly6a, Ly6g2, Lyst, M6pr, Macf1, Mad2l1, Madd, Maff, Magt1, Malsu1, Malt1, Maml1, Map2k3, Map2k4, Map2k6,
Map3k1, Map3k4, Map3k8, Map7d1, Mapk14, Mapk6, Mapk9, Mapre2, Marchf6, Marchf7, Marf1, Mark2, Masp1, Mast2, Mast4, Mat2a, Matr3, Maz, Mbd6, Mbl2, Mbnl1, Mbnl2, Mbtd1, Mcfd2, Mcm5,
Mcoln1, Mctp2, Mcur1, Mdh1, Mdh2, Mdn1, Me2, Mecp2, Med12, Med13, Med13l, Med14, Med15, Med16, Med23, Med24, Med8, Mef2a, Men1, Met, Metrnl, Mettl28, Mettl4, Mettl9, Mex3c,
Mga, Mia3, Mib1, Mib2, Micu2, Midn, Mier3, Mindy2, Mink1, Mis18bp1, Mitf, Mlf2, Mlh1, Mllt10, Mllt3, Mmadhc, Mmd, Mmp19, Mms19, Mms22l, Mon2, Morf4l2, Mri1, Mrpl30, Mrpl35,
Mrtfb, Msh6, Msl1, Msl2, Msl3, Msn, Mtarc1, Mtmr3, Mtor, Mtpn, Mtss1, Mug1, Mxi1, Mxra8, Myb, Myh9, Mylip, Mylk, Myo5a, Myo9a, Naa16, Naa60, Nadk, Nampt, Nav2,
Nbr1, Nck1, Nckap1l, Ncoa2, Ncoa3, Ncoa6, Ncoa7, Ncor2, Ndfip2, Ndrg1, Ndrg2, Ndufa10, Ndufb8, Ndufc2, Ndufs1, Ndufs2, Ndufs3, Nectin3, Nedd1, Nek1, Nek7, Nelfe, Nf1, Nfat5, Nfatc2,
Nfatc3, Nfe2l1, Nfe2l2, Nfyb, Nhlrc3, Niban2, Nid1, Nipa2, Nipbl, Nisch, Nmt1, Nom1, Nono, Nop10, Nop9, Nos1ap, Npc2, Npepl1, Nploc4, Nptn, Nr3c1, Nr4a3, Nrde2, Nrip1, Nrp2,
Nrros, Nsd1, Nsd3, Nsdhl, Nsrp1, Nt5e, Nucb1, Nudt7, Numa1, Numb, Nup107, Nup153, Nup155, Nup160, Nup188, Nup205, Nup210, Nup98, Nusap1, Nvl, Nxpe3, Oas2, Ogdh, Ogfr, Ogt,
Orc2, Orm1, Ormdl2, Osbpl8, Ostc, Otub1, Otud1, Otud4, Oxnad1, Oxr1, P2ry10, P2ry6, P3h4, P4ha1, Pabpn1, Pacc1, Pafah1b1, Pafah1b2, Pah, Paip1, Paip2, Pak1, Pak2, Pard6a, Parp14,
Parp9, Pars2, Parvb, Patl1, Paxip1, Pbrm1, Pbx2, Pcbp2, Pcdh7, Pcf11, Pcgf5, Pcmtd1, Pcx, Pdcd11, Pdcd4, Pde4d, Pde6d, Pde7a, Pdha1, Pdia3, Pdia6, Pdik1l, Pdk3, Pdlim5, Pdpk1,
Pds5b, Peak1, Pes1, Pex12, Pfas, Pfkfb2, Pgm1, Pgp, Pgrmc1, Pgs1, Phactr4, Phc2, Phc3, Phf2, Phf20, Phf20l1, Phip, Phlda1, Phtf2, Pi4kb, Pias2, Pibf1, Picalm, Pigb, Pik3c2a,
Pik3cb, Pik3cd, Pik3r1, Pink1, Pip4p2, Pitpnm2, Pja2, Pkm, Pla2g12b, Plbd2, Plcg1, Plec, Plek, Plekha2, Plekha6, Plekhb2, Plekhg3, Plg, Plk2, Pls3, Plxnb2, Pm20d1, Pmf1, Pnpla8, Pogz,
Polr2a, Pou2f1, Pou2f2, Ppargc1a, Ppib, Ppid, Ppif, Ppil3, Ppil4, Ppm1a, Ppm1d, Ppm1m, Ppp1cb, Ppp1r12a, Ppp2ca, Ppp2r5c, Ppp2r5d, Ppp3cb, Ppp3cc, Ppp4r3b, Ppp5c, Ppp6c, Pqbp1, Prc1, Prdx4,
Prelid2, Prelid3b, Primpol, Prkaca, Prkacb, Prkca, Prkci, Prkd3, Prkra, Prkx, Proc, Prodh, Pros1, Prpf19, Prpf4b, Prpf8, Prrc1, Prrc2a, Prrc2b, Prrc2c, Psma3, Psma7, Psmb4, Psmb8, Psmc4,
Psmd11, Psme3ip1, Psmg1, Pstk, Ptbp2, Ptbp3, Ptch1, Ptger4, Ptgr2, Ptk2b, Ptov1, Ptp4a2, Ptpn2, Ptpn21, Ptpn6, Ptprg, Ptrh2, Pum2, Pum3, Pura, Purb, Pzp2, Qki, Qrich1, Qsox1,
R3hdm1, Rab10, Rab11fip2, Rab32, Rab35, Rab3gap1, Rab3ip, Rab5if, Rabgap1, Rabgap1l, Rabgef1, Rabl2, Rabl6, Rac1, Rad21, Ralgps2, Ranbp2, Ranbp9, Rap1a, Rap1b, Rap1gds1, Rapgef1, Rapgef4, Rapgef6, Raph1,
Rara, Rars1, Rasal3, Rasgef1b, Rasl2-9, Rassf3, Rassf5, Raver1, Rb1, Rb1cc1, Rbbp6, Rbl1, Rbm33, Rbm34, Rbm38, Rbm4, Rbm41, Rbm6, Rbm7, Rbms1, Rbp4, Rc3h1, Rc3h2, Rcc2, Rcn2,
Rcor1, Rdx, Rel, Relch, Rer1, Rere, Rest, Rev1, Rev3l, Rfc1, Rfc2, Rgs1, Rhobtb1, Ric8a, Rinl, Riok3, Rlf, Rlim, Rmdn1, Rnaseh2b, Rnasel, Rnf103, Rnf111, Rnf139, Rnf169,
Rnf2, Rnf4, Rnf6, Rnmt, Ro60, Rock1, Rock2, Ror1, Rpa1, Rpn1, Rpp40, Rprd2, Rps15a, Rps19, Rps6ka3, Rrbp1, Rreb1, Rrm1, Rrn3, Rsbn1l, Rsf1, Rtcb, Rtf1, Rttn, Rufy2,
Runx1, S100pbp, S1pr1, Sacm1l, Samd4b, Samd8, Samhd1, Sap30, Saraf, Sash1, Satb1, Sav1, Sbf1, Sbno1, Sc5d, Scaf11, Scamp1, Scamp5, Scaper, Scd2, Scyl2, Sdc1, Sdf2, Sec14l1, Sec16a,
Sec23a, Sec24a, Sec24c, Sec61a1, Sec63, Secisbp2l, Seh1l, Sel1l, Selenot, Sell, Sema4d, Sema6d, Senp2, Sephs2, Sepsecs, Septin7, Serpina10, Serpina3k, Serpina3m, Serpinb9, Serpind1, Sesn3, Setbp1, Setd2, Setd5,
Setd6, Setx, Sft2d1rt, Sgms1, Sgpp1, Sh2b1, Sh3d19, Sh3pxd2a, Shtn1, Siah2, Siglec1, Sik1, Sik3, Sike1, Sin3a, Sin3b, Skida1, Slain2, Slbp, Slc10a1, Slc10a3, Slc12a2, Slc16a3, Slc22a23, Slc23a2,
Slc25a14, Slc25a17, Slc25a39, Slc25a46, Slc25a51, Slc27a1, Slc2a1, Slc30a7, Slc30a9, Slc35a2, Slc35a3, Slc35b1, Slc35d1, Slc35e2, Slc36a4, Slc37a3, Slc38a1, Slc38a4, Slc39a9, Slc3a1, Slc41a1, Slc41a2, Slc45a4, Slc4a4, Slc4a7,
Slc5a3, Slc72a1, Slc7a1, Slc9a8, Slco2a1, Slco4a1, Slf1, Slirp, Slk, Slmap, Smad7, Smap2, Smarca5, Smarcd2, Smc6, Smchd1, Smcr8, Smg1, Smg6, Smg7, Smim12, Smim30, Smu1, Smyd3, Snd1,
Snrk, Snrnp200, Snrpb, Sntb1, Snx18, Socs4, Socs5, Socs6, Son, Sort1, Sos1, Sos2, Sp1, Sp3, Spag9, Sparc, Spast, Spen, Spock2, Spop, Sppl2a, Spred2, Spry1, Sptan1, Spty2d1,
Srgap2, Srp14, Srpk2, Srrm2, Srsf1, Srsf6, Ss18, Ssb, Ssh2, Ssr1, St6gal1, St8sia1, Stag2, Stat1, Stat4, Steap4, Stk3, Stk35, Stk38, Stk39, Stk40, Strip1, Stt3a, Stt3b, Stxbp3,
Sucla2, Sun1, Supt16, Supt5, Supt6, Surf4, Susd6, Suv39h1, Sympk, Syncrip, Syne1, Synj1, Synrg, Sypl1, Szt2, Tab2, Taf10, Taf2, Taf4, Tanc2, Tarbp2, Tardbp, Tasl, Tasor, Tatdn2,
Tbc1d10b, Tbc1d8, Tbca, Tbk1, Tbl1xr1, Tbp, Tbpl1, Tceanc, Tcerg1, Tcf20, Tcirg1, Tcp1, Tdo2, Tdrd7, Tent4a, Tet1, Tet2, Tet3, Tex2, Tfam, Tfip11, Tg, Tgfbr1, Tgif1, Thbs1,
Them6, Thoc1, Tiam1, Ticam2, Tiprl, Tlcd3a, Tln1, Tlr7, Tm6sf1, Tm9sf3, Tmbim4, Tmbim6, Tmcc1, Tmed7, Tmem106b, Tmem131, Tmem164, Tmem167, Tmem168, Tmem170b, Tmem184a, Tmem263, Tmem39a, Tmem59, Tmpo,
Tmt1b, Tmtc3, Tmx3, Tnfaip8l1, Tnfsf11, Tnik, Tnrc6b, Tnrc6c, Togaram1, Tomm70a, Top1, Top2a, Top3b, Tor1aip1, Tor4a, Tox, Tpm1, Tpp2, Tprg1l, Tprkb, Tpx2, Traf1, Traf6, Trak1, Trak2,
Tram1, Trappc14, Trim16, Trim24, Trim25, Trim59, Trim8, Trip11, Trip12, Trit1, Trp53inp1, Trp53inp2, Trpm7, Trps1, Tsc22d2, Tsg101, Tshz1, Tspan18, Tspan5, Ttc21b, Ttc28, Ttc3, Ttc33, Tut4, Txn1,
Txndc9, U2surp, Uba3, Ubap1, Ubap2, Ubap2l, Ube2b, Ube2e1, Ube2g1, Ube2k, Ube3a, Ube3b, Ube4b, Ubl5, Ubn2, Ubqln1, Ubr4, Ubxn6, Uchl4, Ucp2, Ugdh, Ugt3a1, Uhmk1, Umps, Uox,
Upf2, Uqcrc2, Uqcrh, Uroc1, Usf3, Uso1, Usp10, Usp12, Usp16, Usp19, Usp24, Usp25, Usp3, Usp33, Usp34, Usp38, Usp47, Usp49, Usp5, Usp9x, Utp15, Utrn, Uty, Uxs1, Vac14,
Vapb, Vars1, Vasn, Vav1, Vbp1, Vcpip1, Vdac1, Virma, Vps11, Vps13a, Vps13d, Vps33a, Vps35l, Vps51, Vps52, Vps54, Wapl, Wasf2, Wdfy3, Wdfy4, Wdr11, Wdr45b, Wdr47, Wdr5, Wdr5b,
Wdr91, Wee1, Wipi2, Wnk1, Xiap, Xndc1, Xpo1, Xpo6, Xpo7, Xrcc2, Xrcc6, Yes1, Ylpm1, Yme1l1, Ypel3, Yrdc, Ythdf1, Ythdf2, Ythdf3, Ywhab, Ywhae, Ywhag, Zbtb10, Zbtb14, Zbtb16,
Zbtb2, Zbtb20, Zbtb33, Zbtb34, Zbtb38, Zbtb43, Zbtb48, Zbtb5, Zbtb7a, Zbtb9, Zc3h12d, Zc3h4, Zc3h6, Zc3h7a, Zcchc2, Zdhhc15, Zdhhc21, Zdhhc3, Zdhhc4, Zdhhc9, Zeb2, Zfand5, Zfand6, Zfp106, Zfp148,
Zfp217, Zfp235, Zfp24, Zfp280c, Zfp280d, Zfp281, Zfp292, Zfp326, Zfp395, Zfp507, Zfp512b, Zfp516, Zfp518a, Zfp532, Zfp622, Zfp7, Zfp800, Zfp827, Zfp87, Zfp870, Zfp871, Zfr, Zfx, Zhx1, Zkscan6,
Zmat3, Zmym2, Zmym3, Zmym5, Zmynd11, Znrf2, Znrf3, Zscan21, Zyg11b, Zzef1, Zzz3

Targets supported by HITS-CLIP, RNA-Seq (33):
Birc3, Cers6, Csf1r, D16Ertd472e, Dcps, Ehd1, Gja1, Gpr18, Grk5, Hivep2, Il10ra, Il21r, Irak2, Lrrc8c, Map3k5, Mapkapk2, N4bp1, Notch1, Pde4b, Pgm2l1, Ppp2r5a, Prkce, Ptprj, Ripor2, Rnd3,
Rnf26rt, Samsn1, Sipa1l1, Sorl1, Tle3, Tnip1, Trib1, Zeb1

Targets supported by HITS-CLIP, qCLASH (87):
Agfg1, Ago2, Akap10, Anapc4, Atp5f1b, Atr, Bcl2l1, Brwd3, Btg2, Cacul1, Cbll1, Cep350, Cic, Cr1l, Ctsa, Ctso, Cul4a, Dcaf7, Ddx3x, Dock2, Dusp2, Eif4g2, Ell2, Ep300, Epc1,
Fbxo31, Fhip2a, Fnip1, Foxk1, Got2, Gys1, H4c16, Hbp1, Herpud1, Hnrnpa0, Hspa4, Inpp5f, Ints9, Irf2bp2, Irs2, Laptm4a, Laptm5, Lpcat3, Ltn1, Map4k1, Mcmbp, Msi2, Nbeal1, Nucks1, Nufip2,
Pa2g4, Pabpc1, Parp1, Pde3b, Pdzd8, Pggt1b, Plxna1, Ppp1r11, Pptc7, Prpf40a, Psma1, Psme4, Ptprc, Rab1a, Rfx7, Rnf213, Setdb1, Sf3b3, Slc12a6, Srebf2, Srsf7, Ssrp1, Suco, Suz12, Thoc2,
Tmem38b, Tnpo1, Tnrc6a, Ubr3, Usp31, Vps13b, Washc4, Wbp1l, Wdr26, Zc3h15, Zfp91, Zmym4

Targets supported by RNA-Seq (292):
Marcksl1, Prxl2b, Kirrel1, Rap1gap2, Mgat4a, Alpk1, Vcan, Fah, Zfp30, Pilrb1, Itga4, Itgal, Gpr84, Ifi206, Adgre4, Aph1b, Krt8, Pik3cg, Rapgef5, Mtus1, Nfkbie, Pfkfb3, Cd163, Fcgr4, Grap,
Ikzf1, Tnfaip2, Cebpb, Unc93b1, Wfdc21, Il23r, Serpinb8, Ermard, Ophn1, Tmem221, Ctsf, Clec4a1, Spaca6, Lifr, Dgkh, Cst7, B4galt6, H2-Q6, Ldlrad3, H2-Ab1, Cebpd, Gsap, Gpr68, Foxp4, Lcp2,
Orai2, Bag3, Sik2, Ccr5, Slc8a1, Ccl24, Cd300e, Fcrl2, Ugt1a6b, Cldn15, Tom1l1, Clmp, Saa3, Olr1, Dynlt1b, Hspa12a, Ggct, Irak3, F13a1, Etv3, Trim68, Zfp609, Anxa6, Sod2, Ttc39c,
Noct, Slc7a2, Naaa, Dclre1c, Pilra, Ier3, Mmp8, Selenbp2, Rnase2a, Dst, Tmem176b, Hck, Irf7, Lhfpl4, Gp6, Baiap3, Ppp1r12b, Slc25a37, Ikbke, Gprc5b, Clec4n, S100a8, Aoah, Gzma, Epha4,
P2rx4, Ppm1n, Prf1, Gm7592, Batf, Tlr1, Vasp, Klra17, Nfkbiz, 2810021J22Rik, Lpar1, Gpr65, Iigp1, F2r, Fgr, Cadm1, Fpr2, Scart1, Layn, Trim34b, Tppp3, Gbp6, Gm45837, Stxbp1, Mill2,
Ust, Lyrm7, Cdc42bpg, Fpr1, Klf3, Spata13, Tgm2, Igfbp5, Abcc5, Cbr2, Rasgrp1, Ch25h, Clec4a3, Fcgr2b, Icosl, Dgat2, Ppp2r1b, Ambp, Il10, Zmynd15, Stap1, St3gal4, Zbp1, Igtp, Spint2,
Dclk2, Hpn, Camp, Siglece, Exd1, Tgtp1, Gpd2, Ltf, Peli3, Ly6c2, Ly6i, N4bp3, Camk2b, Tpm3-rs7, Anxa2r1, Mmp2, Itgad, Sgms2, Nfam1, Pla2g7, Dtx2, Dusp16, Csf2, Slamf6, Sirpb1a,
Lpcat2, Sh3bgrl2, Sgk1, Csta2, Irf1, Pira1, Cfb, Sirpb1c, Hp, Plekhg1, Adora2a, Pira13, Agrn, Brpf3, Depp1, Rnls, S1pr5, Slc28a2b, Ptges, Mfsd6l, Aif1, Dram1, Lrrc25, Timd4, Gm49776,
H2-K1, Cox6a2, Cp, Gm50253, Pde1b, Cxcl1, Slfn4, Slc11a1, Bst1, Wdfy1, Klra2, Nfkbia, Rrad, Gmfg, Trem1, Smad3, Hmga1b, Ly6g, Dpysl3, Slc30a1, Mocs1, Fcgrt, C1s1, Pot1b, Acod1,
Slpi, Sag, Filip1l, Itgax, Wnt6, C4b, Peg10, Tmc3, Lif, Tppp, Nfkb2, Fas, Pik3r6, P2ry13, Fzd1, Sir2l1, Gm45140, Arl5c, Cxcl16, Relt, Skil, Tnfrsf14, Plekha7, Neurl1a, Prune2,
Eno3, Dglucy, Cd177, Apobec1, Ptp4a3, Pilrb2, Gdpd3, Il1a, H2-Q7, H2-Q5, Prdx5, Sh3bp4, Cpt1b, Icam1, Lyz1, Depdc7, Ltbp2, Pon2, Noxo1, Sla, Slfn1, Tmem176a, Ahrr, Phldb1, Dtnb,
Lacc1, Inppl1, Tmem268, Morn4, Pde2a, Nlrc4, Pdgfrb, Stac2, Dsel, Rasgrp4, Cav1, Adap2, Gm7609, Il1b, Rbbp8, Nupr1, Csf2rb2

Targets supported by qCLASH (147):
- Ntn3 (netrin 3)
- Eif3f (eukaryotic translation initiation factor 3, subunit F)
- Os9 (amplified in osteosarcoma)
- Fam120a (family with sequence similarity 120, member A)
- Cd69 (CD69 antigen)
- Pip5k1c (phosphatidylinositol-4-phosphate 5-kinase, type 1 gamma)
- Rps27rt (ribosomal protein S27, retrogene)
- Rpl18a (ribosomal protein L18A)
- Septin10 (septin 10)
- Slc7a5 (solute carrier family 7 (cationic amino acid transporter, y+ system), member 5)
- Myo1e (myosin IE)
- Spib (Spi-B transcription factor (Spi-1/PU.1 related))
- Chic1 (cysteine-rich hydrophobic domain 1)
- Rnf225 (ring finger protein 225)
- Ppp1r15b (protein phosphatase 1, regulatory subunit 15B)
- Tmcc2 (transmembrane and coiled-coil domains 2)
- Adarb2 (adenosine deaminase, RNA-specific, B2)
- mt-Nd6 (NADH dehydrogenase 6, mitochondrial)
- Anp32e (acidic nuclear phosphoprotein 32 family member E)
- Dynlt1c (dynein light chain Tctex-type 1C)
- Tnfsf9 (tumor necrosis factor (ligand) superfamily, member 9)
- Smarcc1 (SWI/SNF related BAF chromatin remodeling complex subunit C1)
- Prps2 (phosphoribosyl pyrophosphate synthetase 2)
- Ulk3 (unc-51-like kinase 3)
- Ngrn (neugrin, neurite outgrowth associated)
- Slc38a12 (solute carrier family 38 member 12)
- Phgdh (3-phosphoglycerate dehydrogenase)
- Rps8 (ribosomal protein S8)
- Ckap2l (cytoskeleton associated protein 2-like)
- Clptm1 (cleft lip and palate associated transmembrane protein 1)
- Otud5 (OTU domain containing 5)
- Prmt2ip (PRMT2 interacting protein)
- Slc24a3 (solute carrier family 24 (sodium/potassium/calcium exchanger), member 3)
- Mtap (methylthioadenosine phosphorylase)
- Aacs (acetoacetyl-CoA synthetase)
- Pcnx1 (pecanex 1)
- Brd9 (bromodomain containing 9)
- Fign (fidgetin)
- Slc50a1 (solute carrier family 50 (sugar transporter), member 1)
- Depdc5 (DEP domain containing 5)
- Hus1 (HUS1 checkpoint clamp component)
- Or5w19 (olfactory receptor family 5 subfamily W member 19)
- Ppt1 (palmitoyl-protein thioesterase 1)
- Bpnt2 (3'(2'), 5'-bisphosphate nucleotidase 2)
- Cep162 (centrosomal protein 162)
- Cdc7 (cell division cycle 7)
- Tusc3 (tumor suppressor candidate 3)
- Nol10 (nucleolar protein 10)
- Rpl5 (ribosomal protein L5)
- Man2a1 (mannosidase 2, alpha 1)
- Eef2 (eukaryotic translation elongation factor 2)
- Dgkd (diacylglycerol kinase, delta)
- Dennd5b (DENN domain containing 5B)
- Drc4 (dynein regulatory complex subunit 4)
- Rpl4 (ribosomal protein L4)
- Styx-ps (serine/threonine/tyrosine interacting protein, pseudogene)
- Cdc34 (cell division cycle 34)
- Tmem254 (transmembrane protein 254)
- H2-D1 (histocompatibility 2, D region locus 1)
- Sec23ip (Sec23 interacting protein)
- Adam4 (a disintegrin and metallopeptidase domain 4)
- Limd1 (LIM domains containing 1)
- Dusp22 (dual specificity phosphatase 22)
- Upf1 (UPF1 RNA helicase and ATPase)
- Actg1 (actin, gamma, cytoplasmic 1)
- Zfp654 (zinc finger protein 654)
- Sumo2 (small ubiquitin-like modifier 2)
- Fastk (Fas-activated serine/threonine kinase)
- Rpl22 (ribosomal protein L22)
- Nras (Nras proto-oncogene, GTPase)
- Cd79b (CD79B antigen)
- Cdc16 (CDC16 cell division cycle 16)
- Mta1 (metastasis associated 1)
- Pcid2 (PCI domain containing 2)
- Clasp2 (CLIP associating protein 2)
- Irf9 (interferon regulatory factor 9)
- Bmp2k (BMP2 inducible kinase)
- Nopchap1 (NOP protein chaperone 1)
- Zfp367 (zinc finger protein 367)
- Chpf2 (chondroitin polymerizing factor 2)
- Hif1an (hypoxia-inducible factor 1, alpha subunit inhibitor)
- Zfp846 (zinc finger protein 846)
- Pcif1 (phosphorylated CTD interacting factor 1)
- Zfp955b (zinc finger protein 955B)
- Grk1 (G protein-coupled receptor kinase 1)
- Eefsec (eukaryotic elongation factor, selenocysteine-tRNA-specific)
- Gmfb (glia maturation factor, beta)
- Ift172 (intraflagellar transport 172)
- Tdg (thymine DNA glycosylase)
- Sgpl1 (sphingosine phosphate lyase 1)
- Mtmr9 (myotubularin related protein 9)
- Zfp706 (zinc finger protein 706)
- Tstd3 (thiosulfate sulfurtransferase (rhodanese)-like domain containing 3)
- Vcp (valosin containing protein)
- Sqstm1 (sequestosome 1)
- Dvl2 (dishevelled segment polarity protein 2)
- Tarbp1 (TAR RNA binding protein 1)
- Kdm6a (lysine (K)-specific demethylase 6A)
- Impdh2 (inosine monophosphate dehydrogenase 2)
- Nelfa (negative elongation factor complex member A, Whsc2)
- Mcl1 (myeloid cell leukemia sequence 1)
- Qars1 (glutaminyl-tRNA synthetase 1)
- Cltc (clathrin heavy chain)
- Phaf1 (phagosome assembly factor 1)
- Ppp1r8 (protein phosphatase 1, regulatory subunit 8)
- Vezt (vezatin, adherens junctions transmembrane protein)
- Atp6v0a1 (ATPase, H+ transporting, lysosomal V0 subunit A1)
- Rhoq (ras homolog family member Q)
- Rbm27 (RNA binding motif protein 27)
- Sqle (squalene epoxidase)
- H3c6 (H3 clustered histone 6)
- Ube2g2 (ubiquitin-conjugating enzyme E2G 2)
- Pim1 (Pim1, proto-oncogene, serine/threonine kinase)
- Chd1 (chromodomain helicase DNA binding protein 1)
- Cdk6 (cyclin dependent kinase 6)
- Rps15 (ribosomal protein S15)
- Atf4 (activating transcription factor 4)
- Araf (Araf proto-oncogene, serine/threonine kinase)
- Btf3l4b (basic transcription factor 3 like 4B)
- Etnk1 (ethanolamine kinase 1)
- Nars1 (asparaginyl-tRNA synthetase 1)
- Clcn4 (chloride channel, voltage-sensitive 4)
- Cog1 (component of oligomeric golgi complex 1)
- Nub1 (negative regulator of ubiquitin-like proteins 1)
- Trrap (transformation/transcription domain-associated protein)
- Bckdha (branched chain ketoacid dehydrogenase E1, alpha polypeptide)
- Mki67 (antigen identified by monoclonal antibody Ki 67)
- Tram2 (translocating chain-associating membrane protein 2)
- Rpl23a (ribosomal protein L23A)
- mt-Atp6 (ATP synthase 6, mitochondrial)
- Sft2d2 (SFT2 domain containing 2)
- Ncbp3 (nuclear cap binding subunit 3)
- Rps28 (ribosomal protein S28)
- Gars1 (glycyl-tRNA synthetase 1)
- Gigyf1 (GRB10 interacting GYF protein 1)
- Ankrd33b (ankyrin repeat domain 33B)
- mt-Co1 (cytochrome c oxidase I, mitochondrial)
- Srpk1 (serine/arginine-rich protein specific kinase 1)
- Sez6l (seizure related 6 homolog like)
- Qser1 (glutamine and serine rich 1)
- Scd1 (stearoyl-Coenzyme A desaturase 1)
- Cyc1 (cytochrome c-1)
- Fmr1 (fragile X messenger ribonucleoprotein 1)
- Gatm (glycine amidinotransferase (L-arginine:glycine amidinotransferase))
- Spg11 (SPG11, spatacsin vesicle trafficking associated)
- Pop4 (processing of precursor 4, ribonuclease P/MRP family, (S. cerevisiae))
- Aph1a (aph1 homolog A, gamma secretase subunit)
